# positive regulation of glutathione peroxidase activity (GO:1903284)

Organism: Mus musculus
Source: miEAA, GO Annotations indirect mature

microRNAs (3):
mmu-miR-21a-3p mmu-miR-7a-1-3p mmu-miR-7a-2-3p
